Gene list: Cytochrome P450 - arranged by substrate type
Species: Homo sapiens
Database: Harmonizome dataset Reactome Pathways
Link: http://www.reactome.org/PathwayBrowser/#/R-HSA-211897
Set type: pathway
Association: protein-pathway associations from curated pathways
Measurement: association by literature curation

Genes (60):
CYP11A1, CYP11B1, CYP11B2, CYP17A1, CYP19A1, CYP1A1, CYP1A2, CYP1B1, CYP21A2, CYP24A1, CYP26A1, CYP26B1, CYP26C1, CYP27A1, CYP27B1, CYP2A13, CYP2A6, CYP2A7, CYP2B6, CYP2C18, CYP2C19, CYP2C8, CYP2C9, CYP2D6, CYP2E1,
CYP2F1, CYP2J2, CYP2R1, CYP2S1, CYP2U1, CYP2W1, CYP39A1, CYP3A4, CYP3A43, CYP3A5, CYP3A7, CYP46A1, CYP4A11, CYP4A22, CYP4B1, CYP4F11, CYP4F12, CYP4F2, CYP4F22, CYP4F3, CYP4F8, CYP51A1, CYP7A1, CYP7B1, CYP8B1,
FDX1, FDX2, FDXR, NCOA1, NCOA2, NR1H4, POMC, PTGIS, RXRA, TBXAS1
